Organism: Homo sapiens
Source: Harmonizome dataset Pathway Commons Protein-Protein Interactions
Set type: interacting protein
Association: protein-protein associations from low-throughput or high-throughput protein-protein interaction data
Measurement: association by data aggregation

Genes (39):
- ABCC8 (ATP binding cassette subfamily C member 8)
- ADCY1 (adenylate cyclase 1)
- ADCY10 (adenylate cyclase 10)
- ADCY2 (adenylate cyclase 2)
- ADCY3 (adenylate cyclase 3)
- ADCY4 (adenylate cyclase 4)
- ADCY5 (adenylate cyclase 5)
- ADCY6 (adenylate cyclase 6)
- ADCY7 (adenylate cyclase 7)
- ADCY8 (adenylate cyclase 8)
- ADCY9 (adenylate cyclase 9)
- CALM1 (calmodulin 1)
- GNAI1 (G protein subunit alpha i1)
- GNAI2 (G protein subunit alpha i2)
- GNAI3 (G protein subunit alpha i3)
- GNAL (G protein subunit alpha L)
- GNAS (GNAS complex locus)
- GNAZ (G protein subunit alpha z)
- GPR161 (G protein-coupled receptor 161)
- IFT122 (intraflagellar transport 122)
- IFT140 (intraflagellar transport 140)
- KCNJ11 (potassium inwardly rectifying channel subfamily J member 11)
- KPNB1 (karyopherin subunit beta 1)
- MAP1A (microtubule associated protein 1A)
- NUP205 (nucleoporin 205)
- NUP98 (nucleoporin 98 and 96 precursor)
- PDE3B (phosphodiesterase 3B)
- PIK3CG (phosphatidylinositol-4,5-bisphosphate 3-kinase catalytic subunit gamma)
- PIK3R6 (phosphoinositide-3-kinase regulatory subunit 6)
- RAN (RAN, member RAS oncogene family)
- RANBP2 (RAN binding protein 2)
- RAP1A (RAP1A, member of RAS oncogene family)
- RAP1B (RAP1B, member of RAS oncogene family)
- RAP2A (RAP2A, member of RAS oncogene family)
- RRAS2 (RAS related 2)
- TTC21B (tetratricopeptide repeat domain 21B)
- TULP3 (TUB like protein 3)
- WDR19 (WD repeat domain 19)
- WDR35 (WD repeat domain 35)

Gene set: RAPGEF3
Rap guanine nucleotide exchange factor (GEF) 3.  (NCBI Entrez Gene Database, 10411)
Link: http://www.ncbi.nlm.nih.gov/gene/10411
